Organism: Homo sapiens
Source: Enrichr library CellMarker 2024
Set type: marker genes of a cell type
Resource: http://bio-bigdata.hrbmu.edu.cn/CellMarker/

Genes (10):
- CD86 (CD86 molecule)
- FPR3 (formyl peptide receptor 3)
- IL12A (interleukin 12A)
- IRF5 (interferon regulatory factor 5)
- NOS2 (nitric oxide synthase 2)
- NOX1 (NADPH oxidase 1)
- PTGS2 (prostaglandin-endoperoxide synthase 2)
- SIGLEC1 (sialic acid binding Ig like lectin 1)
- TNF (tumor necrosis factor)
- TSPO (translocator protein)

Gene set: M1 Macrophage Brain Human
